# positive regulation of branching involved in ureteric bud morphogenesis (GO:0090190)

Organism: Rattus norvegicus
Source: miEAA, GO Annotations indirect mature

microRNAs (6):
rno-miR-29a-3p, rno-miR-29b-3p, rno-miR-155-5p, rno-miR-150-5p, rno-miR-101a-3p, rno-miR-203a-3p
